Set: bre
Species: Homo sapiens
Database: Harmonizome dataset GeneRIF Biological Term Annotations
Description: brain and reproductive organ-expressed (TNFRSF1A modulator).  (NCBI Entrez Gene Database, 9577)
Set type: biological term
Association: gene-biological term associations from literature-supported statements describing functions of genes
Measurement: association by literature curation

Genes (10):
- MECOM (MDS1 and EVI1 complex locus)
- MLLT3 (MLLT3 super elongation complex subunit)
- BABAM2 (BRISC and BRCA1 A complex member 2)
- KMT2A (lysine methyltransferase 2A)
- CTBP1 (C-terminal binding protein 1)
- HBB (hemoglobin subunit beta)
- CHEK2 (checkpoint kinase 2)
- BABAM1 (BRISC and BRCA1 A complex member 1)
- NR4A1 (nuclear receptor subfamily 4 group A member 1)
- BRCC3 (BRCA1/BRCA2-containing complex subunit 3)
